GO term: membrane protein intracellular domain proteolysis
Species: Xenopus tropicalis
Database: Gene Ontology annotations
Description: The proteolytic cleavage of a transmembrane protein leading to the release of an intracellular domain.
Identifier: GO:0031293
Parent terms: is a membrane protein proteolysis
Aspect: biological process
Evidence codes: IBA biological aspect of ancestor

Genes annotated directly (1):
- mbtps2 (membrane bound transcription factor peptidase, site 2): involved in, IBA
